Organism: Sus scrofa
Source: Gene Ontology annotations
Aspect: biological process
Evidence codes: IEA electronic annotation

Genes annotated directly (2):
- PLK1 (polo like kinase 1): involved in, IEA
- RHOA (ras homolog family member A): involved in, IEA

GO term: mitotic cleavage furrow formation
Any cleavage furrow formation that is involved in mitotic cell cycle.
Identifier: GO:1903673
Parent terms: is a cleavage furrow formation; is a mitotic cytokinetic process
